POZ domain binding
Drosophila melanogaster, Gene Ontology annotations

Binding to a POZ (poxvirus and zinc finger) domain of a protein, a protein-protein interaction domain found in many transcription factors.

Identifier: GO:0031208
Synonyms: broad-complex, tramtrack, and bric-a-brac domain binding; BTB domain
Parent terms: is a protein domain specific binding
Aspect: molecular function
Evidence codes: IDA direct assay; IMP mutant phenotype

Genes annotated directly (6):
- Cp190 (Centrosomal protein 190kD): enables, IDA PMID:21821048
- lolal (lola like): enables, IDA PMID:21821048
- mod(mdg4) (modifier of mdg4): enables, IDA PMID:21821048
- psq (pipsqueak): enables, IDA PMID:21821048
- Trl (Trithorax-like): enables, IMP (has input Trl) PMID:10347208; IDA PMID:21821048
- ttk (tramtrack): enables, IDA PMID:21821048
